GO term: regulation of attachment of spindle microtubules to kinetochore
Species: Xenopus laevis
Database: Gene Ontology annotations
Description: Any process that modulates the frequency, rate or extent of the attachment of spindle microtubules to the kinetochore.
Identifier: GO:0051988
Synonyms: regulation of kinetochore-microtubule attachment
Parent terms: is a regulation of cell cycle process
Regulates: regulates attachment of spindle microtubules to kinetochore
Aspect: biological process
Evidence codes: IEA electronic annotation

Genes annotated directly (2):
- knstrn.L (kinetochore localized astrin (SPAG5) binding protein L homeolog): acts upstream of or within, IEA
- spag5.L (sperm associated antigen 5 L homeolog): acts upstream of or within, IEA
